Organism: Macaca mulatta
Source: Gene Ontology annotations
Aspect: molecular function
Evidence codes: IEA electronic annotation

Genes annotated directly (1):
- PAM (peptidylglycine alpha-amidating monooxygenase): enables, IEA

GO term: peptidylamidoglycolate lyase activity
Catalysis of the reaction: peptidylamidoglycolate = peptidyl amide + glyoxylate.
Identifier: GO:0004598
Parent terms: is a amidine-lyase activity; is a catalytic activity, acting on a protein
